Organism: Homo sapiens
Source: Gene Ontology annotations
Aspect: molecular function
Evidence codes: IBA biological aspect of ancestor; IDA direct assay; IEA electronic annotation; ISS sequence or structural similarity; TAS traceable author statement

Genes annotated directly (9):
- CP (ceruloplasmin): enables, IDA PMID:10481051; IDA PMID:10508415
- GPX1: enables, IDA PMID:11115402; IDA PMID:36608588; IEA
- GPX2: enables, IDA PMID:36608588; IEA
- GPX4: enables, IDA PMID:11115402; IDA PMID:36608588; IDA PMID:40281343; TAS; 3 more
- GSTA1 (glutathione S-transferase alpha 1): enables, IDA PMID:10395737; IEA
- GSTA2 (glutathione S-transferase alpha 2): enables, IDA PMID:10395737
- MGST2 (microsomal glutathione S-transferase 2): enables, IEA
- MGST3 (microsomal glutathione S-transferase 3): enables, IEA
- PTGES (prostaglandin E synthase): enables, IEA

GO term: phospholipid-hydroperoxide glutathione peroxidase activity
Catalysis of the reaction: a hydroperoxy polyunsaturated fatty acid + 2 glutathione = a hydroxy polyunsaturated fatty acid + glutathione disulfide + H2O.
Identifier: GO:0047066
Parent terms: is a peroxidase activity
